Ulnar deviation of finger
Homo sapiens, Human Phenotype Ontology gene annotations

Bending or curvature of a finger toward the ulnar side (i.e., away from the thumb). The deviation is at the metacarpal-phalangeal joint, and this finding is distinct from clinodactyly.

Identifier: HP:0009465
Synonyms: Finger bends toward pinky; Ulnar Drift
Parent terms: is a Ulnar deviation of the hand or of fingers of the hand; is a Deviation of finger
Child terms with annotated genes: Ulnar deviation of thumb (1); Ulnar deviation of the 5th finger (1); Ulnar deviation of the 4th finger (1); Ulnar deviation of the 3rd finger (3); Ulnar deviation of the 2nd finger (9)

Genes with this phenotype in their diseases (31):
- BCR (BCR activator of RhoGEF and GTPase): Distal 22q11.2 microdeletion syndrome (ORPHA:261330, occasional)
- BMPR1B (bone morphogenetic protein receptor type 1B): Brachydactyly type C (ORPHA:93384, very frequent)
- CD96 (CD96 molecule): C syndrome (OMIM:211750)
- CHRNG (cholinergic receptor nicotinic gamma subunit): autosomal recessive multiple pterygium syndrome (OMIM:265000, 1/3)
- COG1 (component of oligomeric golgi complex 1): COG1-congenital disorder of glycosylation (OMIM:611209, 1/2)
- CRKL (CRK like proto-oncogene, adaptor protein): Distal 22q11.2 microdeletion syndrome (ORPHA:261330, occasional)
- DACT1 (dishevelled binding antagonist of beta catenin 1): Townes-Brocks syndrome (ORPHA:857, occasional)
- DHCR7 (7-dehydrocholesterol reductase): Smith-Lemli-Opitz syndrome (ORPHA:818, occasional)
- FBN2 (fibrillin 2): congenital contractural arachnodactyly (OMIM:121050)
- GDF5 (growth differentiation factor 5): Brachydactyly type C (ORPHA:93384, very frequent)
- HOXD13 (homeobox D13): Syndactyly type 5 (ORPHA:93406, very frequent)
- HRAS (HRas proto-oncogene, GTPase): Costello syndrome (ORPHA:3071, frequent)
- LIFR (LIF receptor subunit alpha): Stüve-Wiedemann syndrome 1 (OMIM:601559)
- MAPK1 (mitogen-activated protein kinase 1): Distal 22q11.2 microdeletion syndrome (ORPHA:261330, occasional)
- MYBPC1 (myosin binding protein C1): Distal arthrogryposis type 1 (ORPHA:1146, frequent)
- MYH3 (myosin heavy chain 3): Freeman-Sheldon syndrome (ORPHA:2053, very frequent); Sheldon-Hall syndrome (ORPHA:1147, frequent); Distal arthrogryposis type 1 (ORPHA:1146, frequent)
- MYMK (myomaker, myoblast fusion factor): Carey-Fineman-Ziter syndrome (ORPHA:1358, occasional)
- MYMX (myomixer, myoblast fusion factor): Carey-Fineman-Ziter syndrome (ORPHA:1358, occasional)
- NALCN (sodium leak channel, non-selective): Freeman-Sheldon syndrome (ORPHA:2053, very frequent); Sheldon-Hall syndrome (ORPHA:1147, frequent); Distal arthrogryposis type 1 (ORPHA:1146, frequent)
- PAX3 (paired box 3): Craniofacial-deafness-hand syndrome (ORPHA:1529, very frequent)
- RAB3GAP1 (RAB3 GTPase activating protein catalytic subunit 1): Cataract-intellectual disability-hypogonadism syndrome (ORPHA:1387, frequent)
- RAB3GAP2 (RAB3 GTPase activating non-catalytic protein subunit 2): Cataract-intellectual disability-hypogonadism syndrome (ORPHA:1387, frequent)
- SALL1 (spalt like transcription factor 1): Townes-Brocks syndrome (ORPHA:857, occasional)
- SHOX (SHOX homeobox): Langer mesomelic dysplasia (ORPHA:2632, very frequent)
- SLC26A2 (solute carrier family 26 member 2): Diastrophic dysplasia (ORPHA:628, frequent); diastrophic dysplasia (OMIM:222600)
- TBX22 (T-box transcription factor 22): Abruzzo-Erickson syndrome (ORPHA:921, frequent)
- TNNI2 (troponin I2, fast skeletal type): Sheldon-Hall syndrome (ORPHA:1147, frequent); Distal arthrogryposis type 1 (ORPHA:1146, frequent)
- TNNT3 (troponin T3, fast skeletal type): Sheldon-Hall syndrome (ORPHA:1147, frequent); Distal arthrogryposis type 1 (ORPHA:1146, frequent)
- TPM2 (tropomyosin 2): Sheldon-Hall syndrome (ORPHA:1147, frequent); Distal arthrogryposis type 1 (ORPHA:1146, frequent)
- TRAF7 (TNF receptor associated factor 7): cardiac, facial, and digital anomalies with developmental delay (OMIM:618164, 4/42)
- WNT7A (Wnt family member 7A): Fuhrmann syndrome (OMIM:228930, frequent)

Further genes annotated to more specific terms (7):
ANKRD11 BMP2 HOXA13 PTRH2 TBX5 TGDS TOP2B
